Phenotype: Fixed elbow flexion
Species: Homo sapiens
Database: Human Phenotype Ontology gene annotations
Identifier: HP:0006471
Parent terms: is a Limited elbow flexion

Genes with this phenotype in their diseases (5):
- STXBP1 (syntaxin binding protein 1): 9q33.3q34.11 microdeletion syndrome (ORPHA:495818, frequent)
- ASXL1 (ASXL transcriptional regulator 1): Bohring-Opitz syndrome (ORPHA:97297, frequent)
- CHST3 (carbohydrate sulfotransferase 3): spondyloepiphyseal dysplasia with congenital joint dislocations (OMIM:143095)
- LMX1B (LIM homeobox transcription factor 1 beta): 9q33.3q34.11 microdeletion syndrome (ORPHA:495818, frequent)
- THOC2 (THO complex subunit 2): arthrogryposis multiplex congenita-7, X-linked (OMIM:301127, 1/1)
